GO term: 'de novo' AMP biosynthetic process
Species: Candida albicans SC5314
Database: Gene Ontology annotations
Description: The chemical reactions and pathways resulting in the formation of adenosine monophosphate (AMP) from inosine 5'-monophosphate (IMP).
Identifier: GO:0044208
Parent terms: is a AMP biosynthetic process
Aspect: biological process
Evidence codes: IBA biological aspect of ancestor; IEA electronic annotation

Genes annotated directly (2):
- ADE13 (adenylosuccinase): acts upstream of or within, IEA | involved in, IBA
- ADE12 (adenylosuccinate synthase): acts upstream of or within, IEA | involved in, IBA
